Organism: Homo sapiens
Source: Gene Ontology annotations
Aspect: molecular function
Evidence codes: IBA biological aspect of ancestor; IDA direct assay

Genes annotated directly (4):
- GCN1 (GCN1 activator of EIF2AK4): enables, IDA (part of rescue of stalled cytosolic ribosome; occurs in cytosolic ribosome; directly positively regulates ubiquitin protein ligase activity) PMID:36638793; IDA (occurs in cytosolic ribosome; directly positively regulates ubiquitin protein ligase activity) PMID:36638793; IDA (part of rescue of stalled cytosolic ribosome; occurs in cytosolic ribosome; directly positively regulates eukaryotic translation initiation factor 2alpha kinase activity) PMID:36638793; IDA PMID:37651229; 2 more
- MAP3K20 (mitogen-activated protein kinase kinase kinase 20): enables, IDA PMID:32289254; IDA PMID:32610081; IDA (part of negative regulation of translation in response to endoplasmic reticulum stress; occurs in cytoplasm; directly positively regulates eukaryotic translation initiation factor 2alpha kinase activity) PMID:32610081; IDA (part of negative regulation of stress-activated protein kinase signaling cascade) PMID:35857590
- PELO (pelota mRNA surveillance and ribosome rescue factor): enables, IDA (part of nuclear-transcribed mRNA catabolic process, no-go decay; part of rescue of stalled cytosolic ribosome; occurs in cytosolic ribosome; directly positively regulates ribonucleoside triphosphate phosphatase activity) PMID:27863242; IBA
- ZNF598 (zinc finger protein 598, E3 ubiquitin ligase): enables, IDA (part of rescue of stalled cytosolic ribosome; occurs in cytosolic ribosome; directly positively regulates ubiquitin protein ligase activity) PMID:30293783

GO term: stalled ribosome sensor activity
A molecule that recognizes stalled ribosomes and initiates a signaling response.
Identifier: GO:0170011
Parent terms: is a molecular sensor activity
